epidermal nevus
Caenorhabditis elegans, Alliance of Genome Resources disease annotations

A skin disease characterized by localized epidermal thickening with hyperpigmentation that develops at or shortly after birth.

Identifier: DOID:0111162
Synonyms: epidermal naevus; nonepidermolytic keratinocytic nevus
Parent terms: is a skin disease; is a Nevus
Evidence codes: IEA electronic annotation

Associated genes (3):
- egl-15 (Myoblast growth factor receptor egl-15;receptor protein-tyrosine kinase): implicated via orthology, IEA based on FGFR3 (Hsa)
- let-60 (Ras protein let-60): implicated via orthology, IEA based on HRAS (Hsa), NRAS (Hsa)
- age-1 (Phosphatidylinositol 3-kinase age-1): implicated via orthology, IEA based on PIK3CA (Hsa)
